response to estradiol
Mus musculus, Gene Ontology annotations

Any process that results in a change in state or activity of a cell or an organism (in terms of movement, secretion, enzyme production, gene expression, etc.) as a result of stimulus by estradiol, a C18 steroid hormone hydroxylated at C3 and C17 that acts as a potent estrogen.

Identifier: GO:0032355
Synonyms: response to E2 stimulus; response to estradiol stimulus
Parent terms: is a response to lipid; is a response to oxygen-containing compound
Child terms with annotated genes: cellular response to estradiol stimulus (35)
Aspect: biological process
Evidence codes: IBA biological aspect of ancestor; IDA direct assay; IEA electronic annotation; ISO sequence orthology; ISS sequence or structural similarity

Genes annotated directly (18):
- Areg (amphiregulin): acts upstream of or within, IDA PMID:17369357
- Csn1s1 (casein alpha s1): involved in, IBA
- Ctnnb1 (catenin beta 1): involved in, ISS; IEA; ISO
- Cyp19a1 (cytochrome P450, family 19, subfamily a, polypeptide 1): involved in, IBA
- Errfi1 (ERBB receptor feedback inhibitor 1): acts upstream of or within, IDA PMID:20018910
- Esr1 (estrogen receptor 1 (alpha)): involved in, IEA; ISO
- Foxa1 (forkhead box A1): involved in, IEA; ISO
- Gstp1 (glutathione S-transferase, pi 1): involved in, ISS
- Ncoa1 (nuclear receptor coactivator 1): involved in, ISO; IEA
- Ptgfr (prostaglandin F receptor): involved in, IDA PMID:10684792
- Sprr2a1 (small proline-rich protein 2A1): acts upstream of or within, IDA PMID:15232223
- Sprr2b (small proline-rich protein 2B): acts upstream of or within, IDA PMID:15232223
- Sprr2d (small proline-rich protein 2D): acts upstream of or within, IDA PMID:15232223
- Sprr2e (small proline-rich protein 2E): acts upstream of or within, IDA PMID:15232223
- Sprr2f (small proline-rich protein 2F): acts upstream of or within, IDA PMID:15232223
- Stat5b (signal transducer and activator of transcription 5B): involved in, IEA; ISO
- Tacr3 (tachykinin receptor 3): involved in, ISO; IEA
- Tgfb1 (transforming growth factor, beta 1): involved in, ISS; IEA; ISO

Genes annotated directly: involved in, IEA (56):
- Dhh (desert hedgehog)
- Igfbp2 (insulin-like growth factor binding protein 2)
- Kcnj11 (potassium inwardly rectifying channel, subfamily J, member 11)
- Ptch1 (patched 1)
- Eef2 (eukaryotic translation elongation factor 2)
- Ccna2 (cyclin A2)
- Ihh (Indian hedgehog)
- Endog (endonuclease G)
- Actr3 (ARP3 actin-related protein 3)
- Cst3 (cystatin C)
- Casp9 (caspase 9)
- Eno2 (enolase 2, gamma neuronal)
- Oxt (oxytocin)
- Ghsr (growth hormone secretagogue receptor)
- Tacr1 (tachykinin receptor 1)
- Casp3 (caspase 3)
- Postn (periostin, osteoblast specific factor)
- F7 (coagulation factor VII)
- Map1b (microtubule-associated protein 1B)
- Rgs9 (regulator of G-protein signaling 9)
- Cryab (crystallin, alpha B)
- Penk (preproenkephalin)
- Aldh1a2 (aldehyde dehydrogenase family 1, subfamily A2)
- Bmp7 (bone morphogenetic protein 7)
- Ppp1r9b (protein phosphatase 1, regulatory subunit 9B)
- Gpx1 (glutathione peroxidase 1)
- Hspa8 (heat shock protein family A (Hsp70) member 8)
- Dnmt3a (DNA methyltransferase 3A)
- Rara (retinoic acid receptor, alpha)
- Ucn (urocortin)
- Col1a1 (collagen, type I, alpha 1)
- Gh (growth hormone)
- Calr (calreticulin)
- Gpi1 (glucose-6-phosphate isomerase 1)
- Txnip (thioredoxin interacting protein)
- Hpgd (hydroxyprostaglandin dehydrogenase 15 (NAD))
- Ggt1 (gamma-glutamyltransferase 1)
- Wnt7a (WNT family member 7A)
- Ccnd1 (cyclin D1)
- Lep (leptin)
- Fgf10 (fibroblast growth factor 10)
- Mmp15 (matrix metallopeptidase 15)
- Ass1 (argininosuccinate synthetase 1)
- Slc6a4 (solute carrier family 6 (neurotransmitter transporter, serotonin), member 4)
- Drd2 (dopamine receptor D2)
- Dusp1 (dual specificity phosphatase 1)
- Pcna (proliferating cell nuclear antigen)
- Mbd3 (methyl-CpG binding domain protein 3)
- Htr5a (5-hydroxytryptamine (serotonin) receptor 5A)
- Gpx4 (glutathione peroxidase 4)
- Mbd2 (methyl-CpG binding domain protein 2)
- Cat (catalase)
- Ezh2 (enhancer of zeste 2 polycomb repressive complex 2 subunit)
- Arnt2 (aryl hydrocarbon receptor nuclear translocator 2)
- Cxcl2 (C-X-C motif chemokine ligand 2)
- Nr2f2 (nuclear receptor subfamily 2, group F, member 2)

Genes annotated directly: involved in, ISO (14):
Prdm2 Prkca Nos3 Fosl2 Cbr1 Ogg1 Grn Socs2 Ghr Stat3 Cbr1b Strn3 Hsf1 Mapk15

Further genes annotated to more specific terms (31):
- Cartpt (CART prepropeptide)
- Ccdc62 (coiled-coil domain containing 62)
- Ccl2 (C-C motif chemokine ligand 2)
- Cflar (CASP8 and FADD-like apoptosis regulator)
- Crhbp (corticotropin releasing hormone binding protein)
- Ddx18 (DEAD box helicase 18)
- Egfr (epidermal growth factor receptor)
- Esr2 (estrogen receptor 2 (beta))
- Glrx (glutaredoxin)
- Gper1 (G protein-coupled estrogen receptor 1)
- H2az1 (H2A.Z variant histone 1)
- Il10 (interleukin 10)
- Itga2 (integrin alpha 2)
- Kat5 (K(lysine) acetyltransferase 5)
- Kif18a (kinesin family member 18A)
- Lcor (ligand dependent nuclear receptor corepressor)
- Mims2 (mitochondrial inner membrane scaffold 2)
- Mmp2 (matrix metallopeptidase 2)
- Msx2 (msh homeobox 2)
- Myod1 (myogenic differentiation 1)
- Myog (myogenin)
- Ncoa3 (nuclear receptor coactivator 3)
- Nrip1 (nuclear receptor interacting protein 1)
- Pou4f1 (POU domain, class 4, transcription factor 1)
- Pou4f2 (POU domain, class 4, transcription factor 2)
- Ramp3 (receptor (calcitonin) activity modifying protein 3)
- Ruvbl2 (RuvB-like AAA ATPase 2)
- Sfrp1 (secreted frizzled-related protein 1)
- Sstr1 (somatostatin receptor 1)
- Sstr2 (somatostatin receptor 2)
- Zfp703 (zinc finger protein 703)
